Organism: Homo sapiens
Source: ChEA3 tissue library, muscle
Content: genes co-expressed with the factor in samples of this tissue

Co-expressed genes (300):
PRPF40A, SLC25A32, IFT57, MED23, CD2AP, RIMOC1, SLC25A24, TMTC3, SPCS3, PUM3, RAB8A, CEP120, SRPK1, RARS1, PLPP6, SMARCA5, SOCS4, SMIM15, UBA6, PLOD2, UGDH, PPP4R3A, TARS1, NCKAP1, WDR35,
RLIG1, RCN1, CSNK1G3, WDR36, DCAF13P3, SMS, DNAAF11, ATP6V1C1, ASCC3, RAI14, ARMC9, ARCN1, SPDL1, GNAI3, GORAB, DHX40, COPB2, CHST11, TMF1, ACSL3, PRELID3B, PGBD1, DOCK7, MEX3C, RP11-108A14.2,
RP11-686D22.7, TCEA1P4, CLTC, PPAT, TNPO1, AP3B1, CCT2, COPB1, BAZ1A, SLC30A7, DNAJC25, TMED2, GPX8, SLC17A5, DNAJB14, ANXA1, GLB1L, NPM1, CDC42, POP1, PHTF1, FNDC3B, BBS7, TAF1A, VPS35,
TGS1, RP11-561B11.2, AP000275.65, EXOC2, SERPINB7, ENTPD7, SLC2A13, SNX29P1, TMEM184C, GOLGB1, EPGN, CFAP206, MAP9, TOPORS, TUT7, EXOSC3, RP11-501C14.7, ELOVL4, STX12, SAR1A, GFPT1, PIK3C2A, SMURF2, AL022067.1, PAFAH1B2,
PLRG1, ETF1, SLC35F2, CAAP1, ERGIC2, SSB, PLA2G4A, PARN, ACAP2, PMS2, ZNF600, C8orf88, GPATCH2, HEPHL1, FZD6, MTDH, AC067945.3, PTGR1, APTX, ZUP1, PSMD14, HNRNPR, CANX, C3orf38, ZNF215,
DNAI3, ENAH, PALB2, SERPINB4, RHEBP2, ZNF497, TIFA, FAIM, SRPRB, B3GNT2, RNGTT, ODR4, DPM1, PSD3, DHX32, SACM1L, THOC2, SLC38A2, FBXW8, FNDC3A, REEP3, MAP4K5, PRMT9, TENT5A, HTR7P1,
ACSL4, DYRK3, RAB1A, STX6, MFSD1, RLIM, ACTR8, LIG4, DDX20, ATP11C, GOLGA5, NECTIN3, C5orf34, RECQL, BRWD3, GPHRA, CTD-2319I12.10, GNB4, PGAM1P7, MAK16, EXOC1, FKTN, HSD17B12, MAML2, WDFY1,
NECAP2, AASDH, GFPT2, LMAN1, TRUB1, SLC39A9, RAB3GAP2, ZDHHC13, TMEM39A, ADSS2, SS18, PLS3, AQR, CCNT1, METTL15P1, STX2, RP11-321N4.5, ZC3H15, NAE1, SPRING1, SMARCAD1, AC098614.2, ACTR3, SOAT1, ABI1,
YAP1P1, TMEM87B, TP53RK, TM9SF2, ZNF597, RAB28, PTPN13, UBASH3B, TMEM41B, LSM12P1, LEMD3, TTC29, KLHL9, ATR, GNAQ, RBM39, SLC39A10, SLC2A3P1, CTD-2132N18.3, DCAF13, UTP6, COG3, CEP170, RP11-536L3.4, UTP25,
SPTLC1, ARHGEF35, FEM1B, ARL13B, TMED7, MANEA, TBL2, RAB5A, RP11-366M4.11, SPDYA, OSTF1, SSR1, RP11-611O2.3, CEP290, HDX, R3HCC1L, CDK17, RP11-447L10.1, NMT1, PNRC2P1, KRAS, NUDCD2, ADAM10, DIS3, IKBKE,
BAG4, WDR75, MAN1A1, SLFN12, MIS18BP1, EXOSC3P1, EIF3A, KB-67B5.12, CCDC6, STAM2, CRK, STK16, HNRNPC, SLC25A13, NECAP1, ZNF622, TIPARP, RCN1P2, PGM3, PNLIPRP3, BTBD8, ROCK1, ULBP3, RP5-1065J22.4, TIGD2,
LPGAT1, ETAA1, SH2D4A, HIF1A, TAF2, ARL5AP4, CCT5, TMEM263, WASHC4, RYK, EIF3M, DNAJC1, EFCAB14P1, LTA4H, CFAP97, ARFIP1, KLHL11, EIF2AK2, VIRMA, GTF2IRD1P1, TPR, WDR48, ABCE1, C8A, COPZ1

Transcription factor: ZNF281 (zinc finger protein 281)
